# photosensitive trichothiodystrophy 2

Organism: Danio rerio
Source: Alliance of Genome Resources disease annotations
Evidence codes: IEA electronic annotation

A photosensitive trichothiodystrophy that has material basis in homozygous or compound heterozygous mutation in the ERCC3 gene on chromosome 2q14.3.

Associated genes (1):
- ercc3 (ERCC excision repair 3, TFIIH core complex helicase subunit): implicated via orthology, IEA based on ERCC3 (Hsa)

Identifier: DOID:0111869
Synonyms: TTD2
Parent terms: is a autosomal recessive disease; is a photosensitive trichothiodystrophy
